# branchiootorenal syndrome 2

Organism: Rattus norvegicus
Source: Rat Genome Database disease ontology annotations
Evidence codes: ISO sequence orthology

A branchiootorenal syndrome that has material basis in heterozygous mutation in the SIX5 gene on chromosome 19q13.32.

Genes annotated directly (2):
- Glo1 (glyoxalase 1): ISO from ClinVar
- Six5 (SIX homeobox 5): ISO from OMIM; ISO from ClinVar PMID:17357085

Identifier: DOID:0111424
Synonyms: BOR2
Parent terms: is a branchiootorenal syndrome
